Organism: Homo sapiens
Source: ChEA3 tissue library, heart
Content: genes co-expressed with the factor in samples of this tissue

Co-expressed genes (300):
RBCK1, GFUS, NCDN, TMEM115, TPD52L2, BCAP31, TMEM150A, TRAPPC14, SMPD2, SDF4, YIF1B, TPRA1, NCLN, ZNF408, SWI5, GSS, B4GALT2, IRAK1, TAX1BP3, SLC52A2, PI4K2A, GAA, AP2S1, HDAC7, UBE2Z,
CEP170B, CLSTN1, PLOD3, ZFPL1, LMF2, SLC35B2, SNAPC2, SIRT7, ARSA, AKT1S1, RIC8A, GPX1, SIRT6, SYDE1, YIF1A, GPR137, RABGGTA, SLC61A1, CARD19, QSOX1, CD151, SRPRA, TSPAN17, PEPD, LGALS1,
MAPK3, ZNF668, RHOC, DGKQ, TMEM250, TSPO, CDC42EP1, CD320, ELOVL1, SLC38A10, GIPC1, TSSK6, NAGLU, MAN1B1, AP2M1, GALNS, BRMS1, MYL5, MOGS, PNPLA6, ARHGDIA, CCM2, VKORC1, YKT6, CDC37,
DRAP1, TMEM184B, STX5, SLC35C1, SNX33, AGTRAP, CDC42EP2, TADA3, GPR108, IQSEC2, GJC2, PEF1, LIME1, MGAT4B, UBTD1, NPR2, AP2A1, SSH3, ATP6AP1, SIDT2, INF2, NFKBIL1, TRMT61A, GDI1, WDR46,
MPG, PPP1R18, TFE3, RHBDF1, FKBPL, EFEMP2, CTU2, NCSTN, CTTN, TCTA, FAM53A, PIP5K1C, YDJC, TMEM208, GMPPA, ORMDL3, SMPD1, CHPF, DDX49, P4HB, PLPPR2, CYB561D1, SCAMP4, AP5Z1, RHOG,
AVPI1, CCDC71, B3GAT3, GANAB, SLC66A1, SLC39A7, FAM234A, CTIF, CHMP1A, RAB5C, AC004967.7, USP20, R3HDM4, BSDC1, B4GALT7, GRINA, NAGPA, AMOTL2, APMAP, MYDGF, RPS6KA4, CYB561D2, MICAL1, CDIPT, IDUA,
ZMYND19, CD99, SPRN, LZTR1, RELA, SLC75A1, SGSH, IKBKG, SLC45A1, NHLRC1, PEX16, GRN, CTSA, RFNG, TMEM214, SLC45A3, NAIF1, CLPTM1, SPHK2, MYL12B, PLK3, UNC93B1, COPZ2, PRAF2, TMEM222,
LMAN2, UBAC2, TICAM1, DNAL4, ARL8A, MMP17, HDAC10, SKIC2, WRAP73, PARP3, RUSC2, RPN2, TMED9, DCTD, DXO, STIMATE, ZDHHC5, NADK, BAX, SUMF2, ETHE1, PSMB5, FTSJ1, NAT9, HRAS,
EHD1, GNA11, GLI4, GNB2, CANT1, ITPA, TBCB, PISD, SRM, TBC1D10A, ZFYVE1, LDLRAP1, CBLN3, SLC39A3, ZDHHC8, ARPC3, RABAC1, ASL, COPS7A, VASN, TRMT2A, KPTN, IFI27L2, COMMD5, RASSF1,
TSPAN4, NOL6, KCTD17, IMPDH1, PLEKHO2, ANAPC2, KCTD5, SAXO4, SCAMP2, FEZ1, ZNF319, EMP3, NAA10, RPUSD1, SHFL, MANBAL, RNPEP, PXDC1, S100A16, CLCN7, ERGIC1, MAP2K2, MAPK7, C11orf68, RNF121,
NDOR1, SNX17, LY6E, TRIP6, SLC27A4, PDLIM2, PIGZ, ATP13A1, GPAT4, RAB11FIP5, BUD31, EIF3I, ZYX, PLOD1, GRB2, C11orf24, CPLANE2, TBC1D9B, FBXL6, VAT1, PSMD3, SHC1, DNASE2, FGFRL1, REXO2,
CYTH3, SH3BP5L, PSMD13, AGPAT1, EMC7, RMDN3, ACP2, CARD9, PRR14, BLOC1S3, EHD2, SEC61A1, TMEM86B, CAPNS1, TRIAP1, SH3BGRL3, PPP1R14B, TTC7A, ABHD12, ZDHHC16, PSMD2, DDA1, ARFIP2, FAM50A, BOP1

Transcription factor: BORCS8-MEF2B (BORCS8-MEF2B readthrough)
